# AOB, outer plexiform layer

Organism: Mus musculus
Source: Enrichr library Allen Brain Atlas
Set type: genes expressed above or below the brain average in a brain structure
Resource: http://www.brain-map.org/

Up-regulated or higher (301):
Bmp10, Capn6, Snapc2, Sec61b, Itln1, Zbtb7c, Slc12a1, Sp8, Atad2, Ipo13, Bpifa2, Mto1, Senp7, Vipr2, Abcb11, Tmprss15, Inhba, Wiz, Mxd3, Marveld2, Ydjc, Tnfaip8, Saxo1, Slc22a14, Slc37a1,
Qrfp, Kif2a, Pcdha10, Slc16a5, Tmem40, Gnrh1, Btnl2, Nedd9, Prokr2, Sox4, Tab1, Cic, Dclk2, Myocd, Arhgap6, Ghrl, Rapgef6, Cpa6, Tlr2, Zfp516, Ube2e3, Bmp2, Lcn2, Hspa12b, Lipt1,
Ankrd1, Tmpo, Ccdc57, Cimap1c, Map3k1, Tph1, Clca2, Ncapg2, Nubpl, Pacsin2, Gngt2, Cyp20a1, Zfyve21, Ankrd17, Dclre1c, Slc12a9, Trem1, Snai3, Ppfibp1, Rnasel, Cyp8b1, Cd300c, Chic2, Nfatc3, Rfx1,
Myo1g, Vax1, Entpd8, Ankrd23, Pglyrp3, Kctd19, Fam20c, Radil, Pnma5, SLFN12L, Amhr2, H1f3, Csn3, Lypd5, C11ORF96, VN1R4, Hdac5, ZNF595, Rasa2, Abcd3, Kank1, Ghdc, Sack1b, Llph, Fcrla,
Pcdhb5, Sox9, Trp53inp1, Selp, Tbx21, Magohb, Eomes, Pkhd1l1, Irf8, Lrrc15, Slpi, Kank3, Plin1, Gucy2f, Il20rb, Spag11b, Pcbp3, Tnfrsf19, Syt10, Scgn, Alx3, Npc1l1, Pygl, Pcdha9, Klk9,
Ctbp2, Tnfrsf8, Grip2, Arid1a, Cdhr1, Efcab5, Smarcad1, Pcdh18, Med11, Agbl3, Ptger2, Bnipl, Nphp1, Kif26a, Il1b, Aldob, Acvr2b, Ahrr, Caps2, Smyd1, CXORF23, Ift140, Htr7, Serinc5, Tmem39b,
E2f5, Ppara, Lgr6, Ctnna3, Col24a1, Cemip2, Ciao2a, Sntg2, Il1rn, C15ORF39, Gpr149, Ntn3, Ift27, Cpsf4, Efna4, Lrp2, Snapc5, Lrfn3, Uxt, Cr2, Neil2, Gdpd5, Polr2c, Nmb, Kcnk5,
Lama3, Fbxl7, Tgm6, Adamts19, Prdm1, Hmcn1, Tbc1d21, Ugt2a1, Ano6, Cd79b, ZNF267, Atp12a, Ccna2, ZNF799, Zfp503, Lrch2, Mycbp, Slc35f2, Itga1, Filip1l, Trpm1, Metap1d, Gng4, Prim1, Eya3,
Hus1, Pcdhga9, Crx, Adra1a, Bard1, Brms1, Rac2, C2ORF73, Tm7sf3, Csdc2, Igsf3, Fgf4, Dmrta1, Gabrr1, Foxa3, Hoxa10, Dpp4, Pou3f4, Pelo, Mcub, Vsig2, Rab8a, Nup107, Bub1b, Cask,
Gatc, Pcdhga10, Mdh1b, Mettl27, Eri1, Clcn1, Otx1, Mis18bp1, Cd300ld, Dock5, Gata1, C1qtnf6, Msl3, Cpne3, Zfp202, Apc, Camsap3, Gpr19, Gngt1, Foxn4, Il6, C1ORF185, Ms4a13, Pirt, Fam184a,
Dcx, Upf3b, Syvn1, Bpi, Six5, Fgfrl1, Ikzf4, Cep170, Art1, Zbtb5, Ehf, Bpifb6, Ppef1, Sarnp, Kcnb2, Gabrr2, Neu4, Prr16, Lrrc55, Apold1, Dll1, Ift74, Ccdc88a, Npffr2, Ovch2,
Prpf4b, C10ORF2, C1d, Galc, Alx4, Rbm44, ZNF205, Pcdha4, Lmln, Rusc1, Bend7, Pitpnm3, Pcdhb8, Lgr5, Kdelr2, Gprc5b, C16ORF95, Slco4c1, Lonrf3, Or10v1, Ubd, Hnf1a, Agbl2, Traf4, Top2b,
Adamts5

Down-regulated or lower (300):
Abhd14b Abhd15 Acsl1 Adam23 Adamts2 Adgrl2 Agrn Agrp Ak8 Akr7a5 Aldh1l1 Anapc4 Ankmy2 Ankrd24 Ankrd33 Anxa9 Arl6ip4 Armc9 Arr3 Asgr1 Tat Atg4b Atl3 Atp5if1 Atp5mc3
Atp5po Aup1 Blmh Bloc1s1 Brd8 Btd C17ORF53 C6ORF203 Cabp7 Cacna2d3 Carmil3 Ccdc136 Ccdc137 Ccdc63 Ccne2 Cct8 CCT8L2 Cd1d1 Cep72 Chlsn Chrna4 Ciao1 Cldn11 Clic6 Cmtm4
Cnr1 Col15a1 Commd5 Coq7 Cox7a2l Cpeb2 Crat Creb3l3 Crlf2 Ctps1 Ctsb Cyp26a1 Cyp26b1 Dctd Ddx39a Ddx52 Dgkq Dip2a Dnali1 Dtnb Dync1li1 E2f6 Ecel1 Eef2 Efemp2
Eif4a3 Elmod1 Emcn Eml6 Emx1 Endod1 Enpp5 Entpd3 Entpd6 Entrep1 Erp44 Etfa Ets1 Exosc4 F3 Fam149a Fam199x Fam20b Fbln1 Fgf13 Fgl1 fh Flt3 Foxl1 Frmd5
Fzr1 Galr1 Gas1 Gas6 Gast Gfra1 Ghitm Glo1 Glra2 Glrb Gnas Gng3 Gnpat Gpr108 Gpr137 Gps1 Grin3a Gtf3c2 Hapln4 Hax1 Hcn2 Hcrtr1 Hdac8 Hgsnat Hmx3
Hoxd9 Hspb7 Hspd1 Htr1b Htr2c Il17b Il33 Inpp5f Insl5 Insl6 Iqsec1 Irf9 Isca1 Kazn Kcnab1 Kcnj16 Kdm4d KIAA0020 KIAA0391 Kif22 Klc2 Klf7 Kndc1 Ldlr LOC100130301
Lrrc52 Lynx1 Magee1 Magel2 Mapk9 Mark4 Mblac2 Mcrip2 Mdh2 Med31 Megf11 Mfap2 Mfsd6 Mif Mki67 Morc1 Mpnd Mrpl35 Mrps35 Msto1 Mag Mttp Mus81 Myo1c Nap1l2
Ndn Ndufa6 Ndufb5 Ndufb8 Ndufs8 Ndufv2 Nefh Nefl Nfkbie Nit2 Nop53 Npbwr1 Nr2e3 Nsf Nt5m Ntrk1 Nup43 Nutf2 Omg Orc3 Padi6 Pafah1b1 Pak3 Pcbd2 Pcyox1
Pdcl3 Pgm2l1 Phospho2 Picalm Plaat3 Plin5 Pllp Pnpo Polr2m Pou2af1 Ppfibp2 Psmc1 Pvalb Pycr3 Qdpr Rab27b Rab30 Rabl2 Rassf6 Rbms3 Rcan3 Rchy1 Rec8 Reep5 Rela
Resp18 Rhbdd1 Rhod Ripply3 Rnh1 Rpl24 Rpl26 Rpp40 Rps15 Rps21 Rps24 Rps25 Rrp12 Sdk1 Sema7a Sfn Sirt3 Slc16a6 Slc25a11 Slc29a1 Slc35b2 Slc39a14 Slc43a1 Slc4a2 Smarca2
Sncg Sntn Specc1 Spint1 Ssr1 Sst St8sia4 Stk32a Stmn3 Stmn4 Suclg1 Syngr3 Syt2 Syt3 Taf13 Tbc1d7 Tbcb Tfcp2 Tm2d3 Tmed4 Tmem186 Tmem219 Tmem50b Tmprss4 Tnfrsf12a
Tppp3 Trabd Trim28 Trim42 Tsc22d4 Ttll3 Uchl5 Unkl Vdac3 Vps28 Vti1b Vwa1 Washc1 Wnt2b Yipf3 Ywhah Ywhaq Ywhaz Zfp263 Zfp423 Zfp521 Zfp593 Zfyve19 Znrf4 Zswim1
